# D-ribose catabolic process

Organism: Escherichia coli K-12
Source: Gene Ontology annotations
Aspect: biological process
Evidence codes: IBA biological aspect of ancestor; IEA electronic annotation; IMP mutant phenotype

The chemical reactions and pathways resulting in the breakdown of D-ribose (ribo-pentose).

Genes annotated directly (2):
- rbsD (D-ribose pyranase): acts upstream of or within, IMP PMID:15060078 | involved in, IBA; IEA
- rbsK (ribokinase): involved in, IMP PMID:4889152; IEA

Identifier: GO:0019303
Synonyms: D-ribose breakdown; D-ribose catabolism; D-ribose degradation
Parent terms: is a D-ribose metabolic process; is a pentose catabolic process
